Organism: Homo sapiens
Source: Enrichr library BioPlex 2017
Set type: proteins that physically interact with the named protein or belong to its complex
Resource: http://bioplex.hms.harvard.edu/

Genes (11):
PLEKHO1, MUC20, IQCF1, PMEL, CHRM3, RNASE3, GRAMD1B, PROSER2, IGFBP1, UBE3D, IFI30

Gene set: GTPBP2
